# myofibroblast differentiation

Organism: Rattus norvegicus
Source: Gene Ontology annotations
Aspect: biological process
Evidence codes: IEP expression pattern; ISO sequence orthology

The process in which an undifferentiated cell acquires the features of a myofibroblast cell.

Genes annotated directly (6):
- Abcg2 (ATP binding cassette subfamily G member 2): acts upstream of or within, ISO
- Fosl2 (FOS like 2, AP-1 transcription factor subunit): acts upstream of or within, ISO
- Meox2 (mesenchyme homeobox 2): involved in, IEP PMID:24155330
- Tgfbr1 (transforming growth factor, beta receptor 1): involved in, ISO
- Tsc2 (TSC complex subunit 2): acts upstream of or within, ISO
- Zeb2 (zinc finger E-box binding homeobox 2): involved in, IEP PMID:24155330

Identifier: GO:0036446
Synonyms: myofibroblast cell differentiation
Parent terms: is a cell differentiation
